RNA ligase (GTP) activity
Gallus gallus, Gene Ontology annotations

Catalysis of the joining of an RNA with 3'-phosphate or 2',3'-cyclic-phosphate ends to an RNA with 5'-hydroxy ends according to either (i) a 3'-end 3'-phospho-ribonucleotide-RNA + a 5'-end dephospho-ribonucleoside-RNA + GTP = a ribonucleotidyl-ribonucleotide-RNA + diphosphate + GMP; or (ii) a 3'-end 2',3'-cyclophospho-ribonucleotide-RNA + a 5'-end dephospho-ribonucleoside-RNA + GTP + H2O = a ribonucleotidyl-ribonucleotide-RNA + diphosphate + GMP + H+.

Identifier: GO:0170057
Synonyms: 3'-phosphate/5'-hydroxy nucleic acid ligase activity
Parent terms: is a RNA ligase activity
Aspect: molecular function
Evidence codes: IBA biological aspect of ancestor; IEA electronic annotation

Genes annotated directly (2):
- RTCB (RNA 2',3'-cyclic phosphate and 5'-OH ligase): enables, IEA; IBA
- ZBTB8OS (zinc finger and BTB domain containing 8 opposite strand): contributes to, IEA
